PMC4321714-13046 2014 108 MOESM5 ESM.xls-U251 HATi II Vs U251 up-Unnamed 8
Homo sapiens, Enrichr library Rummagene signatures

Study: PMC4321714
Set type: gene sets mined from supplementary tables of open-access papers
Resource: https://rummagene.com/

Labelled up (920):
TRIM64C TRIM36 NDOR1 NF2 XRCC5 FSCN1 LRATD2 CXCR4 ACTC1 POU3F2 APOL4 ACADM ITPRID2 ID3 SYNC NTF4 ADAM19 CLSPN LUC7L3 SMARCA1 MARF1 U2AF1 CLEC7A CDH2 FFAR2
TNFSF10 PDCD2L NFATC2 PRIM1 TRPM3 SLCO1B7 MND1 MTFR2 IFNA5 FABP7 MANF DDAH2 MZF1 HCFC1R1 SLC45A2 DDX18 SLC26A9 C1QTNF9B DCK SLC14A1 NKX3-1 HRCT1 CKB GTF2H5 ATAD2
GABRQ RERG FBXW12 ARHGAP11A TRMT11 MALT1 ADAMTSL1 NANOS2 TRPC7 OAS1 LTBP1 H2BC5 AGGF1 TRIM43 HNMT LOXHD1 PHF21B RECQL OBP2B TOP2A S100A3 KRR1 CHM GRB14 ATP6V0D2
KLKB1 MUC1 FBXO17 STX2 RTL8A SEPTIN7 ARHGEF18 GRIA4 CRACD ASB11 CFHR3 FAM184B MEP1B NOL8 GTF2H2 LOXL2 HOXB7 PLCH1 TMEM144 VHL IRF4 KBTBD7 SCP2 NAPEPLD RPL22L1
VRK1 SLITRK1 SMPD3 PTEN MMP7 TNFRSF11B WDR47 NACAD LRRC40 CCL2 HSFY2 FDXACB1 MAD2L1 MYLK LAMTOR3 IFNA13 RHOJ GHR MYL10 VEPH1 ZNF107 ZNF711 PCDH15 TRIM14 PIKFYVE
CEACAM5 STX1B NAT1 WDR4 SERBP1 PNISR FGF22 ORC4 HACD3 PDCL2 CDKN1C HAUS1 CAV1 BDKRB1 CALD1 ELAVL3 ARSJ PSG3 FBXO32 H3C14 CHML SDS PRKN DEPDC1 LYPD1
DARS1 DMD SNRPD3 SLC6A18 CDO1 HSFY1 NUDT12 RYK DNTTIP2 ZNF880 THBS2 KIF26B NDRG2 EXO1 PKP3 DNAAF4 CHRNA4 UFC1 REG1B CAMK2B MT1X HSF4 TRIM51G DDB2 REG1A
ZNG1E WDR89 MASTL ARL6IP5 IFNA7 TWF1 ZNF608 SBSN RGS9BP GGTLC2 EXOC5 HMCN1 LCLAT1 EDNRB OR5H1 GFAP OR5H2 HBG2 ANXA2P2 CEACAM6 H2AZ1 PDCD10 SHOC1 RANBP1 MRPL13
IER5L NFYB IFNA17 DKK1 EPHA3 PLEKHS1 GPM6B MATN3 ZMYM1 TRIM59 CCIN MXD3 RPRM CSMD3 ENTPD1 NEFL HSPA8 SRP72 DIP2A PPP1CC ZNF221 SAA2 SUMO1 PLK2 MORF4L2
SSC5D A2M NR4A2 ZNF90 DCLRE1A RGS3 PAXBP1 HBB CDK1 IFNA16 TLE6 SERPINA5 GPM6A CTTNBP2NL GDPD4 SLC44A5 CFAP61 ACTL6A RNASEH2A SP100 SCN5A APOBEC3B BORA HERC6 H3C2
EIF1AX CEP162 INA STARD4 ESRRG CCNG1 NUP85 ZNF644 NOTUM CAPZA2 CCNB2 PON3 DUT UACA OR5H8 DHRS13 GGT2P LARP7 IFITM3 BIRC5 H2AC4 CCT6B YEATS2 PCNX3 RAD51
LAMA4 MELTF KIF18A TRIM49D1 RTKN2 EDIL3 VDAC3 MMP10 DCAF13 NCAPD2 FMO5 BAZ1A UHMK1 H2AC7 IFNLR1 MCM10 ZNF467 MATN4 HTRA4 MSANTD1 HMGA2 HMMR CTSK PDE1C OR5H15
NPAS4 ERAP1 PBK SHCBP1 TRIM6 PCLAF THOC2 APOBEC3G PRC1 ATP2A2 ERI1 NPY1R STMN1 VRK2 ASPM RTL8C GTF2H2C IFNA21 TNNT1 PALM KIF11 USP1 REP15 CENPK GAS1
SEMA3A NUDT14 STAG2 SHMT1 CETN2 CD9 ANXA1 TAF1L SNX4 MEIS2 RC3H1 TRIM43B DNAJC15 ZBTB1 REC114 BATF NDP MAP2K6 CCL26 MS4A3 NAT2 IFNA6 SNCA ZNF91 EHHADH
TYMS FRMPD2 OGN PDZD9 NOSTRIN PBRM1 PTGS1 HAUS8 IFNA1 CHRDL1 HS3ST1 POT1 TERB1 CASP6 CCNE2 HDAC9 ISG15 APOBEC3D AREG CD244 TRIM64 PSG4 ELL2 CSE1L ACRV1
NIPSNAP3B ZNF716 ZNF679 KLF7 EMSY H2AZ2 TRAF3IP2 FXYD3 CFB CETN3 BST2 RIMS1 SLITRK6 FRMPD2B FTCD KMT2A SMIM1 DSEL SIRPG H2AC20 FAM13C CFHR4 TBR1 WNT9B LDB2
DBF4 ANXA2R CCL22 RASA4 HMGB2 TMPRSS13 NCAPG ANLN HELLS RTP3 DBNDD2 ANKS1B B2M KDM3A ZNF490 ODAD3 GGT3P RANBP2 OAS2 GRK4 PLAU ID2 TMEM108 ERRFI1 GNAI3
UGT2A3 ZNF708 CENPU IFNA2 ZNF99 CENPP KCNK5 GLIPR1L1 FILIP1L ZNG1A IPO9 CARD14 RPL21 USP16 SPATA22 CDC40 NR1I3 ZNG1F MSL3 FBXO4 CRBN THOP1 SGCE MGP BHLHE23
NCKAP5 PPA1 SARNP SPOPL ZC3H15 MNS1 PTPN18 TDG TRIM49D2 OTULINL HMX2 ASAP3 FAM13A PPP1R21 DBN1 NMI APOL3 C2CD5 DTYMK MYH2 C3 RHOA PINLYP LRRC17 ARID5B
DLX3 IFIT1 S100A4 MEIS1 KRI1 LMCD1 TRIML1 DPF3 CACNA1D ITGA6 TMPO KTN1 IFITM1 RDX C1QL3 TMSB15A ITGA4 PGM2L1 HEXIM1 ABCB9 DSP MYOZ1 OBP2A ASAH2 RAD54B
NOL11 PHF19 GGTLC1 PTN TUBD1 CENPI COL1A1 KCNN4 GPCPD1 ESCO2 ST6GALNAC2 EIF1AY NEK11 VCAN SOX4 TLK1 DBP GASK1B EIF3C CCDC7 RASA4B ZNF208 TRIM49C H3-5 SNX7
TRIM77 S100A2 FOXI3 ZNF284 CHRNA7 KDR KIF20B NIPSNAP3A PSD2 GTF2F2 CFAP92 RSPO3 DEPDC1B CCDC15 FZD2 XRCC4 AASDH SFN PLPP4 TAF1 IFNA10 PLA2G2D ACBD7 RDM1 DLD
SLCO1B3 H3C15 COPS2 FKBP7 DDO IGFBP6 ZKSCAN2 PSG7 CNTN1 APOE KRTAP4-11 VPS35 LDHB TVP23B PSG1 NTRK2 SIRPB1 GPR39 ZNF718 TRIM64B CKAP2L TUBA1A ZNF506 MAP3K5 NMU
PDK3 SAMD9L DCLK1 KIF3B MSMB MADD CEACAM7 DSC2 FADS2 MRPL43 B3GNT3 ARL4C CCM2 SPATA31D1 AMD1 MUC20 ZNG1C LMNB1 TBC1D32 TNFSF18 COL13A1 TMSB4X ZNF365 NET1 SOWAHD
EIF4A2 ERGIC2 KCNJ8 TRIM49B ESD CUX1 WDR81 NLGN3 RAD51AP1 ALAS2 FCER2 TVP23C PHOSPHO1 ZNF878 STON1 AMIGO2 DEFA5 PAFAH1B3 PSPC1 FXYD2 GJD3 KIF20A ALCAM EHF ERBIN
H3C13 NRARP ANK3 PMEPA1 HDAC8 CDC45 HSP90B2P BCLAF3 ANXA2 TACSTD2 POPDC3 RGS7BP SRRT FOXG1 HIF1A CLRN2 GGTLC3 DLGAP5 LRCOL1 KIF23 SKA2 SLC4A8 TYW3 PIPOX ARL4A
MGAT4A CTSC BUB1B EID3 LAMC2 NEMF ABHD17B SULT6B1 PLK4 CLDN4 HMGN3 ACSS1 ZNF117 KPNA2 PTPRQ HSP90B1 HBG1 SEC61A2 CA4 PSG9 PDLIM2 TRIM49 PCLO ADGRL2 LRRC10B
H3-3A ZNF729 GPR160 DBI AMT TNS3 RTL8B DNAJC2 ITGA1 RUNX1 FANCD2 STON1-GTF2A1L TM4SF1 NOX4 TCEAL8 HSD17B11 CDK17 SNAI2 NDC80 GEMIN5 IFI44L SOCS2 SGO1 CSTF3 ARL6IP1
NR2F2 ZNF486 KLF6 TSPAN4 SAA1 IFNA8 NUSAP1 ARHGAP18 CARNMT1 VIRMA F12 CAPN6 ZNF735 LEFTY2 NPR2 SGK1 ATP5F1C GDI2 METTL18 TRIM71 IGFN1 HSPA4 EIF3CL PMS1 MUC16
CRYZ DDIAS ASB9 UPK3BL1 PLS3 ZNF722 ZNF595 WNK3 APOBEC3H TNPO2 SECISBP2L H1-5 DCBLD2 IFNA4 STIL PSMC6 DEK KATNAL2 MPZL2 SEMA3C CENPC SUV39H2 MYNN CEACAM1 RIPOR1
CD44 SRPX SASS6 DDX39A TRIM2 NEDD1 COPS4 BLZF1 ZNF326 ERCC1 ACVR1B NEXN RSRC2 RMI1 APOBEC3F DUS3L SLC26A7 WNT8B RPL36AL CCDC88A S100A9 LDHA CPA4 PTHLH CCNA2
CD70 GTPBP8 RPL36A MMP12 STAC3 SH2D1A INSM1 MYB GTSE1 NUS1 RBBP8 CDH13 SYBU ANP32E ADORA2B GPR19 TRPC4 AMOT NMD3 PCDH10 CHRFAM7A SGO2 UBA7 EVX2 ANKRD45
KDELR3 SNRPE PSG8 RIGI IFIT1B SNX14 XK ZNF726 SYNE2 VEGFC DAB1 VTCN1 PROP1 ZNF639 SAT1 TNC SRSF10 MATN2 CYP2F1 DHRS3 RRM2 ZNF22 S100A14 NOP58 IFI44
CSRP2 PLPP1 HTR3A TRIM51 PLOD2 RGS4 SUCLG2 PPP1R3G NREP PSG6 CMTR2 MARCHF4 IFNA14 ELF3 SLC10A5 MS4A13 FGFR2 DNAJC8 C1QTNF9 SLCO1B1 MYL12A APOL2 RPAP3 SOX21 CNRIP1
ZNF277 THOC6 PXN ZNF732 ATRX PSMG4 DIPK1C AKAP9 DAPL1 MYL12B MT2A TXNDC9 ZNG1B CCDC102A TUBB2A PPP1CB NRDE2 MYBL1 GTF2H2C_2 SUN1 ANO2 FAM161A SRSF6 SNX6 ELMOD3
SERPINB8 SOX2 KIAA0753 PIERCE1 FGF5 FKBP6 CKAP2 SERPINF1 ZNF728 CALM2 HAT1 CDC42 POLE2 SCNN1G MDH1 CRABP2 NME7 APOL1 NCEH1 CAMP BARD1 ITGB3BP IL1RN SAP30 KIF18B
CRYAB MNAT1 REM1 H2AC8 MICU2 S100B NUP37 ZBP1 TBC1D15 CASP1 CYP2F2P GGT1 TVP23C-CDRT4 FOXS1 TAF1A SOWAHA NEK2 MCM7 FKBP1B HBD
